MP_ABNORMAL_DIGIT_DEVELOPMENT
Mus musculus, MSigDB 2026.2.Mm, Mammalian Phenotype Ontology

anomaly in the formation of the digits

Exact source: MP:0006280

Members (23):
Mdga2 Chd7 Flvcr1 Jag2 Gli3 Ror2 Fras1 Hoxd13 Gas1 Nubp2 Itgb1 Rdh10 Sfrp2 Fbn2 Irf6 Hoxa13 Bhlha9 Ihh Bmpr1b Cilk1 Gdf5 Smoc1 Sirt1
